competitive fitness: decreased (part 8 of 27)
Saccharomyces cerevisiae S288C, Saccharomyces Genome Database phenotype annotations

The ability of a mutant strain to grow or survive under conditions of direct competition with wild type or other mutants.

Child terms with annotated genes: competitive fitness: decreased (ethanol) (1102); competitive fitness: decreased (nystatin) (126); competitive fitness: decreased (sodium chloride) (94); competitive fitness: decreased (galactose) (20); competitive fitness: decreased (glucitol) (15)

Genes whose perturbation gives this phenotype, continued:
- GRC3: reduction of function, competitive growth, minimal medium, Relative fitness score: 0.998 PMID:18622397
- GRE2 (methylglyoxal reductase (NADPH-dependent) GRE2): null, competitive growth, minimal medium, Relative fitness score: 0.996 PMID:18622397
- GRE3: null, competitive growth, minimal medium, Relative fitness score: 0.983 PMID:18622397; null, homozygous diploid, competitive growth, glycerol medium (YPG) PMID:23103169; null, homozygous diploid, competitive growth, conditions that mimic Phase II of a batch fermentation (equi PMID:24040173
- GRR1: null, homozygous diploid, competitive growth, YPD, Relative fitness score: 0.874 PMID:15716499; overexpression, competitive growth, decreased abundance within the barFLEX overexpression collection arrayed after 20 generations of poo PMID:23050238; null, homozygous diploid, competitive growth, YPD PMID:23103169; 4 more
- GRS1: null, competitive growth, minimal medium, Relative fitness score: 0.995 PMID:18622397
- GRX1: null, competitive growth, minimal medium, Relative fitness score: 0.954 PMID:18622397
- GRX3: null, systematic mutation set, synthetic complete medium (SC) PMID:12140549; null, competitive growth, minimal medium, Relative fitness score: 0.99 PMID:18622397; null, homozygous diploid, competitive growth, rich medium (YPD) w/6% ethanol (ETH) PMID:23103169
- GRX6: null, systematic mutation set, synthetic medium (synthetic complete - thr medium) PMID:12140549; null, competitive growth, minimal medium, Relative fitness score: 0.961 PMID:18622397; null, homozygous diploid, competitive growth, synthetic complete medium (SC) PMID:23103169; 1 more
- GRX7: null, competitive growth, minimal medium, Relative fitness score: 0.973 PMID:18622397
- GSC2: null, competitive growth, minimal medium, Relative fitness score: 0.945 PMID:18622397
- GSF2: null, competitive growth, minimal medium, Relative fitness score: 0.945 PMID:18622397; null, homozygous diploid, competitive growth, YPD PMID:23103169; null, homozygous diploid, competitive growth, glycerol medium (YPG) PMID:23103169; 4 more
- GSH1: null, competitive growth, minimal medium, Relative fitness score: 0.756 PMID:18622397; null, homozygous diploid, competitive growth, glycerol medium (YPG) PMID:23103169; null, homozygous diploid, competitive growth, synthetic complete medium (SC) PMID:23103169
- GSH2: null, competitive growth, minimal medium, Relative fitness score: 0.968 PMID:18622397
- GSP2: null, competitive growth, minimal medium, Relative fitness score: 0.941 PMID:18622397
- GSR1: null, competitive growth, minimal medium, Relative fitness score: 0.997 PMID:18622397; null, homozygous diploid, competitive growth, synthetic complete medium (SC) PMID:23103169; null, homozygous diploid, competitive growth, synthetic oak exudate medium (OAK) PMID:23103169
- GSY1: null, competitive growth, minimal medium, Relative fitness score: 0.998 PMID:18622397
- GTA1: null, competitive growth, minimal medium, Relative fitness score: 0.966 PMID:18622397; overexpression, competitive growth, decreased abundance within the barFLEX overexpression collection arrayed after 20 generations of poo PMID:23050238; null, homozygous diploid, competitive growth, rich medium (YPD) w/6% ethanol (ETH) PMID:23103169; 1 more
- GTF1: null, homozygous diploid, competitive growth, YPD, Relative fitness score: 0.872 PMID:15716499; null, homozygous diploid, competitive growth, YPD (16 h) PMID:16738548; null, homozygous diploid, competitive growth, YPD PMID:23103169; 4 more
- GTO1: null, competitive growth, minimal medium, Relative fitness score: 0.998 PMID:18622397
- GTO3 (omega-class glutathione transferase): null, competitive growth, minimal medium, Relative fitness score: 0.981 PMID:18622397; null, homozygous diploid, competitive growth, synthetic oak exudate medium (OAK) PMID:23103169
- GTR1: null, homozygous diploid, competitive growth, YPD, Relative fitness score: 0.93 PMID:15716499; null, homozygous diploid, competitive growth, YPD (16 h) PMID:16738548; null, homozygous diploid, competitive growth, YPD PMID:23103169; 4 more
- GTR2: null, homozygous diploid, competitive growth, YPD, Relative fitness score: 0.918 PMID:15716499; null, homozygous diploid, competitive growth, YPD (16 h) PMID:16738548; null, competitive growth, minimal medium, Relative fitness score: 0.714 PMID:18622397; 5 more
- GTS1: null, competitive growth, minimal medium, Relative fitness score: 0.999 PMID:18622397
- GUF1: overexpression, competitive growth, decreased abundance within the barFLEX overexpression collection arrayed after 20 generations of poo PMID:23050238
- GUK1: reduction of function, competitive growth, minimal medium, Relative fitness score: 0.759 PMID:18622397
- GUP1: null, homozygous diploid, competitive growth, YPD, Relative fitness score: 0.891 PMID:15716499; null, competitive growth, minimal medium, Relative fitness score: 0.829 PMID:18622397; null, homozygous diploid, competitive growth, YPD PMID:23103169; 4 more
- GUP2: null, competitive growth, minimal medium, Relative fitness score: 0.989 PMID:18622397
- GUS1: reduction of function, competitive growth, minimal medium, Relative fitness score: 0.999 PMID:18622397
- GUT1: null, competitive growth, minimal medium, Relative fitness score: 0.997 PMID:18622397; overexpression, competitive growth, decreased abundance within the barFLEX overexpression collection arrayed after 20 generations of poo PMID:23050238; null, homozygous diploid, competitive growth, glycerol medium (YPG) PMID:23103169; 1 more
- GUT2: null, competitive growth, minimal medium, Relative fitness score: 0.963 PMID:18622397; null, homozygous diploid, competitive growth, glycerol medium (YPG) PMID:23103169
- GVP36: null, competitive growth, minimal medium, Relative fitness score: 0.976 PMID:18622397
- GYL1: null, competitive growth, minimal medium, Relative fitness score: 0.995 PMID:18622397
- GYP1 (GTPase-activating protein GYP1): null, systematic mutation set, alkaline conditions (pH 8) PMID:12140549; null, systematic mutation set, synthetic medium (minimal +his/leu/ura medium) PMID:12140549; null, competitive growth, minimal medium, Relative fitness score: 0.834 PMID:18622397; 5 more
- GYP5 (GTPase-activating protein GYP5): null, competitive growth, minimal medium, Relative fitness score: 0.998 PMID:18622397
- GYP6: null, competitive growth, minimal medium, Relative fitness score: 0.995 PMID:18622397
- GYP7: null, competitive growth, minimal medium, Relative fitness score: 0.996 PMID:18622397; null, homozygous diploid, competitive growth, synthetic oak exudate medium (OAK) PMID:23103169
- GYP8: null, competitive growth, minimal medium, Relative fitness score: 0.998 PMID:18622397
- GZF3 (Gzf3p): null, competitive growth, minimal medium, Relative fitness score: 0.981 PMID:18622397
- HAA1: null, homozygous diploid, competitive growth, synthetic oak exudate medium (OAK) PMID:23103169
- HAC1: null, competitive growth, minimal medium, Relative fitness score: 0.995 PMID:18622397; null, homozygous diploid, competitive growth, rich medium (YPD) w/6% ethanol (ETH) PMID:23103169; null, homozygous diploid, competitive growth, synthetic complete medium (SC) PMID:23103169
- HAL5: null, systematic mutation set, alkaline conditions (pH 8) PMID:12140549; null, systematic mutation set, synthetic complete medium (SC) PMID:12140549; null, competitive growth, minimal medium, Relative fitness score: 0.773 PMID:18622397; 2 more
- HAL9: null, systematic mutation set, alkaline conditions (pH 8) PMID:12140549; overexpression, competitive growth, decreased abundance within the barFLEX overexpression collection arrayed after 20 generations of poo PMID:23050238; null, homozygous diploid, competitive growth, YPD PMID:23103169; 3 more
- HAM1: null, competitive growth, minimal medium, Relative fitness score: 0.998 PMID:18622397
- HAP2: null, systematic mutation set, synthetic medium (synthetic complete - thr medium) PMID:12140549; null, competitive growth, minimal medium, Relative fitness score: 0.95 PMID:18622397
- HAP3: null, competitive growth, minimal medium, Relative fitness score: 0.976 PMID:18622397
- HAP4: null, competitive growth, minimal medium, Relative fitness score: 0.999 PMID:18622397; overexpression, competitive growth, decreased abundance within the barFLEX overexpression collection arrayed after 20 generations of poo PMID:23050238; null, homozygous diploid, competitive growth, glycerol medium (YPG) PMID:23103169; 3 more
- HAP5: null, competitive growth, minimal medium, Relative fitness score: 0.964 PMID:18622397; null, homozygous diploid, competitive growth, glycerol medium (YPG) PMID:23103169; null, homozygous diploid, competitive growth, rich medium (YPD) w/6% ethanol (ETH) PMID:23103169; 2 more
- HAS1: reduction of function, competitive growth, minimal medium, Relative fitness score: 0.771 PMID:18622397
- HAT1: null, competitive growth, minimal medium, Relative fitness score: 0.994 PMID:18622397
- HAT2: null, competitive growth, minimal medium, Relative fitness score: 0.992 PMID:18622397
- HBS1: null, competitive growth, minimal medium, Relative fitness score: 0.945 PMID:18622397; null, homozygous diploid, competitive growth, YPD PMID:23103169; null, homozygous diploid, competitive growth, rich medium (YPD) w/6% ethanol (ETH) PMID:23103169; 2 more
- HBT1: null, competitive growth, minimal medium, Relative fitness score: 0.998 PMID:18622397
- HCA4: reduction of function, competitive growth, minimal medium, Relative fitness score: 0.987 PMID:18622397
- HCH1: null, competitive growth, minimal medium, Relative fitness score: 0.995 PMID:18622397; null, homozygous diploid, competitive growth, rich medium (YPD) w/6% ethanol (ETH) PMID:23103169
- HCM1: null, homozygous diploid, competitive growth, YPD, Relative fitness score: 0.953 PMID:15716499; null, homozygous diploid, competitive growth, YPD (16 h) PMID:16738548; null, competitive growth, minimal medium, Relative fitness score: 0.953 PMID:18622397; 6 more
- HCR1: null, homozygous diploid, competitive growth, YPD, Relative fitness score: 0.816 PMID:15716499; null, homozygous diploid, competitive growth, YPD (16 h) PMID:16738548; null, competitive growth, minimal medium, Relative fitness score: 0.909 PMID:18622397; 5 more
- HCS1: null, homozygous diploid, competitive growth, synthetic complete medium (SC) PMID:23103169
- HDA1: null, competitive growth, minimal medium, Relative fitness score: 0.919 PMID:18622397
- HDA2: null, competitive growth, minimal medium, Relative fitness score: 0.908 PMID:18622397; null, homozygous diploid, competitive growth, glycerol medium (YPG) PMID:23103169; null, homozygous diploid, competitive growth, conditions that mimic Phase II of a batch fermentation (equi PMID:24040173
- HDA3: null, competitive growth, minimal medium, Relative fitness score: 0.91 PMID:18622397; null, homozygous diploid, competitive growth, glycerol medium (YPG) PMID:23103169; null, homozygous diploid, competitive growth, conditions that mimic Phase II of a batch fermentation (equi PMID:24040173
- HEF3: null, systematic mutation set, synthetic complete medium (SC) PMID:12140549; null, competitive growth, minimal medium, Relative fitness score: 0.998 PMID:18622397
- HEH2 (Heh2p): overexpression, competitive growth, decreased abundance within the barFLEX overexpression collection arrayed after 20 generations of poo PMID:23050238
- HEK2: null, competitive growth, minimal medium, Relative fitness score: 0.956 PMID:18622397
- HEL1: null, homozygous diploid, competitive growth, synthetic oak exudate medium (OAK) PMID:23103169
- HEL2: null, homozygous diploid, competitive growth, YPD PMID:23103169; null, homozygous diploid, competitive growth, glycerol medium (YPG) PMID:23103169; null, homozygous diploid, competitive growth, rich medium (YPD) w/6% ethanol (ETH) PMID:23103169; 1 more
- HEM14: null, homozygous diploid, competitive growth, YPD, Relative fitness score: 0.81 PMID:15716499; overexpression, competitive growth, decreased abundance within the barFLEX overexpression collection arrayed after 20 generations of poo PMID:23050238
- HEM25: null, homozygous diploid, competitive growth, YPD, Relative fitness score: 0.909 PMID:15716499; null, competitive growth, minimal medium, Relative fitness score: 0.946 PMID:18622397
- HER1: overexpression, competitive growth, decreased abundance within the barFLEX overexpression collection arrayed after 20 generations of poo PMID:23050238
- HER2: null, homozygous diploid, competitive growth, YPD, Relative fitness score: 0.755 PMID:15716499; null, homozygous diploid, competitive growth, YPD (16 h) PMID:16738548; null, homozygous diploid, competitive growth, YPD PMID:23103169; 4 more
- HES1: null, competitive growth, minimal medium, Relative fitness score: 0.998 PMID:18622397; null, homozygous diploid, competitive growth, synthetic oak exudate medium (OAK) PMID:23103169
- HFA1: null, homozygous diploid, competitive growth, YPD (16 h) PMID:16738548; null, competitive growth, minimal medium, Relative fitness score: 0.854 PMID:18622397; overexpression, competitive growth, decreased abundance within the barFLEX overexpression collection arrayed after 20 generations of poo PMID:23050238; 5 more
- HFD1: null, homozygous diploid, competitive growth, glycerol medium (YPG) PMID:23103169
- HFI1: null, homozygous diploid, competitive growth, YPD, Relative fitness score: 0.856 PMID:15716499; null, homozygous diploid, competitive growth, YPD PMID:23103169; null, homozygous diploid, competitive growth, glycerol medium (YPG) PMID:23103169; 3 more
- HFL1: null, competitive growth, minimal medium, Relative fitness score: 0.977 PMID:18622397; null, homozygous diploid, competitive growth, glycerol medium (YPG) PMID:23103169; null, homozygous diploid, competitive growth, synthetic complete medium (SC) PMID:23103169; 1 more
- HFM1: null, systematic mutation set, synthetic medium (minimal +his/leu/ura medium) PMID:12140549; null, homozygous diploid, competitive growth, YPD, Relative fitness score: 0.976 PMID:15716499; null, homozygous diploid, competitive growth, YPD (16 h) PMID:16738548
- HGH1: null, homozygous diploid, competitive growth, YPD, Relative fitness score: 0.961 PMID:15716499; null, homozygous diploid, competitive growth, YPD (16 h) PMID:16738548; null, competitive growth, minimal medium, Relative fitness score: 0.938 PMID:18622397; 1 more
- HHF1 (histone H4): null, homozygous diploid, competitive growth, YPD, Relative fitness score: 0.957 PMID:15716499; null, competitive growth, minimal medium, Relative fitness score: 0.935 PMID:18622397; null, homozygous diploid, competitive growth, YPD PMID:23103169; 4 more
- HHF2: null, competitive growth, minimal medium, Relative fitness score: 0.972 PMID:18622397
- HHO1: null, competitive growth, minimal medium, Relative fitness score: 0.985 PMID:18622397
- HHT1: null, competitive growth, minimal medium, Relative fitness score: 0.958 PMID:18622397; null, homozygous diploid, competitive growth, YPD PMID:23103169; null, homozygous diploid, competitive growth, glycerol medium (YPG) PMID:23103169; 1 more
- HHT2: null, competitive growth, minimal medium, Relative fitness score: 0.989 PMID:18622397; null, homozygous diploid, competitive growth, YPD PMID:23103169; null, homozygous diploid, competitive growth, rich medium (YPD) w/6% ethanol (ETH) PMID:23103169
- HHY1: null, systematic mutation set, alkaline conditions (pH 8) PMID:12140549; null, competitive growth, minimal medium, Relative fitness score: 0.998 PMID:18622397
- HIM1: null, homozygous diploid, competitive growth, rich medium (YPD) w/6% ethanol (ETH) PMID:23103169; null, homozygous diploid, competitive growth, synthetic oak exudate medium (OAK) PMID:23103169
- HIP1 (histidine permease): reduction of function, competitive growth, minimal medium, Relative fitness score: 0.817 PMID:18622397
- HIR1: null, competitive growth, minimal medium, Relative fitness score: 0.946 PMID:18622397; null, homozygous diploid, competitive growth, YPD PMID:23103169; null, homozygous diploid, competitive growth, glycerol medium (YPG) PMID:23103169; 2 more
- HIR2: null, competitive growth, minimal medium, Relative fitness score: 0.935 PMID:18622397; null, homozygous diploid, competitive growth, YPD PMID:23103169; null, homozygous diploid, competitive growth, glycerol medium (YPG) PMID:23103169; 1 more
- HIR3: null, competitive growth, minimal medium, Relative fitness score: 0.987 PMID:18622397; null, homozygous diploid, competitive growth, YPD PMID:23103169; null, homozygous diploid, competitive growth, glycerol medium (YPG) PMID:23103169; 3 more
- HIS4: null, homozygous diploid, competitive growth, YPD PMID:23103169; null, homozygous diploid, competitive growth, glycerol medium (YPG) PMID:23103169; null, homozygous diploid, competitive growth, rich medium (YPD) w/6% ethanol (ETH) PMID:23103169; 1 more
- HIS6: null, homozygous diploid, competitive growth, rich medium (YPD) w/6% ethanol (ETH) PMID:23103169
- HIT1: null, homozygous diploid, competitive growth, YPD, Relative fitness score: 0.841 PMID:15716499; null, homozygous diploid, competitive growth, YPD PMID:23103169; null, homozygous diploid, competitive growth, glycerol medium (YPG) PMID:23103169; 3 more
- HKR1: null, competitive growth, minimal medium, Relative fitness score: 0.984 PMID:18622397
- HLJ1: null, competitive growth, minimal medium, Relative fitness score: 0.995 PMID:18622397
- HLR1: overexpression, competitive growth, decreased abundance within the barFLEX overexpression collection arrayed after 20 generations of poo PMID:23050238
- HMF1: null, homozygous diploid, competitive growth, rich medium (YPD) w/6% ethanol (ETH) PMID:23103169; null, homozygous diploid, competitive growth, synthetic complete medium (SC) PMID:23103169
- HMG1: null, competitive growth, minimal medium, Relative fitness score: 0.959 PMID:18622397
- HMG2: null, competitive growth, minimal medium, Relative fitness score: 0.929 PMID:18622397
- HMI1: null, homozygous diploid, competitive growth, YPD, Relative fitness score: 0.836 PMID:15716499; null, homozygous diploid, competitive growth, YPD PMID:23103169; null, homozygous diploid, competitive growth, glycerol medium (YPG) PMID:23103169; 3 more
- HMO1: null, homozygous diploid, competitive growth, YPD, Relative fitness score: 0.846 PMID:15716499; null, competitive growth, minimal medium, Relative fitness score: 0.667 PMID:18622397; null, homozygous diploid, competitive growth, YPD PMID:23103169; 4 more
- HMS1: overexpression, competitive growth, decreased abundance within the barFLEX overexpression collection arrayed after 20 generations of poo PMID:23050238
- HMT1: null, homozygous diploid, competitive growth, synthetic complete medium (SC) PMID:23103169; null, homozygous diploid, competitive growth, synthetic oak exudate medium (OAK) PMID:23103169
- HMX1: null, competitive growth, minimal medium, Relative fitness score: 0.997 PMID:18622397
- HNM1 (Hnm1p): null, homozygous diploid, competitive growth, glycerol medium (YPG) PMID:23103169; null, homozygous diploid, competitive growth, synthetic oak exudate medium (OAK) PMID:23103169
- HNT1: null, competitive growth, minimal medium, Relative fitness score: 0.95 PMID:18622397; null, homozygous diploid, competitive growth, synthetic oak exudate medium (OAK) PMID:23103169
- HNT2: null, competitive growth, minimal medium, Relative fitness score: 0.988 PMID:18622397
- HNT3: null, homozygous diploid, competitive growth, YPD, Relative fitness score: 0.955 PMID:15716499
- HO: null, competitive growth, minimal medium, Relative fitness score: 0.999 PMID:18622397
- HOC1: null, systematic mutation set, alkaline conditions (pH 8) PMID:12140549; null, competitive growth, minimal medium, Relative fitness score: 0.969 PMID:18622397; null, homozygous diploid, competitive growth, YPD PMID:23103169; 3 more
- HOF1: overexpression, competitive growth, decreased abundance within the barFLEX overexpression collection arrayed after 20 generations of poo PMID:23050238; null, homozygous diploid, competitive growth, YPD PMID:23103169; null, homozygous diploid, competitive growth, glycerol medium (YPG) PMID:23103169; 4 more
- HOG1 (mitogen-activated protein kinase HOG1): null, systematic mutation set, alkaline conditions (pH 8) PMID:12140549; null, competitive growth, minimal medium, Relative fitness score: 0.972 PMID:18622397; null, homozygous diploid, competitive growth, glycerol medium (YPG) PMID:23103169
- HOL1: null, competitive growth, minimal medium, Relative fitness score: 0.983 PMID:18622397
- HOM2: null, systematic mutation set, synthetic medium (minimal +his/leu/ura medium) PMID:12140549; null, systematic mutation set, synthetic medium (synthetic complete - thr medium) PMID:12140549; null, competitive growth, minimal medium, Relative fitness score: 0.985 PMID:18622397
- HOM3: null, systematic mutation set, synthetic medium (minimal +his/leu/ura medium) PMID:12140549; null, competitive growth, minimal medium, Relative fitness score: 0.973 PMID:18622397
- HOM6: null, systematic mutation set, synthetic complete medium (SC) PMID:12140549; null, systematic mutation set, synthetic medium (minimal +his/leu/ura medium) PMID:12140549; null, systematic mutation set, synthetic medium (synthetic complete - lys medium) PMID:12140549; 4 more
- HOP1: null, homozygous diploid, competitive growth, synthetic oak exudate medium (OAK) PMID:23103169
- HOR7: null, competitive growth, minimal medium, Relative fitness score: 0.996 PMID:18622397; null, homozygous diploid, competitive growth, synthetic oak exudate medium (OAK) PMID:23103169
- HOS1: null, homozygous diploid, competitive growth, synthetic oak exudate medium (OAK) PMID:23103169
- HOS2: null, competitive growth, minimal medium, Relative fitness score: 0.934 PMID:18622397; null, homozygous diploid, competitive growth, rich medium (YPD) w/6% ethanol (ETH) PMID:23103169; null, homozygous diploid, competitive growth, synthetic complete medium (SC) PMID:23103169; 1 more
- HOS3: null, homozygous diploid, competitive growth, synthetic complete medium (SC) PMID:23103169
- HOS4: null, competitive growth, minimal medium, Relative fitness score: 0.917 PMID:18622397; null, homozygous diploid, competitive growth, YPD PMID:23103169; null, homozygous diploid, competitive growth, rich medium (YPD) w/6% ethanol (ETH) PMID:23103169; 2 more
- HOT1: null, competitive growth, minimal medium, Relative fitness score: 0.922 PMID:18622397
- HPA3: null, competitive growth, minimal medium, Relative fitness score: 0.964 PMID:18622397
- HPC2: null, competitive growth, minimal medium, Relative fitness score: 0.929 PMID:18622397; null, homozygous diploid, competitive growth, YPD PMID:23103169; null, homozygous diploid, competitive growth, glycerol medium (YPG) PMID:23103169; 4 more
- HPF1: null, competitive growth, minimal medium, Relative fitness score: 0.97 PMID:18622397
- HPM1: null, homozygous diploid, competitive growth, YPD, Relative fitness score: 0.903 PMID:15716499; null, homozygous diploid, competitive growth, YPD (16 h) PMID:16738548; null, competitive growth, minimal medium, Relative fitness score: 0.757 PMID:18622397; 3 more
- HPR1: null, homozygous diploid, competitive growth, YPD PMID:23103169; null, homozygous diploid, competitive growth, glycerol medium (YPG) PMID:23103169; null, homozygous diploid, competitive growth, rich medium (YPD) w/6% ethanol (ETH) PMID:23103169; 2 more
- HPT1 (hypoxanthine phosphoribosyltransferase): null, competitive growth, minimal medium, Relative fitness score: 0.977 PMID:18622397; null, homozygous diploid, competitive growth, synthetic complete medium (SC) PMID:23103169
- HRD1: overexpression, competitive growth, decreased abundance within the barFLEX overexpression collection arrayed after 20 generations of poo PMID:23050238
- HRK1 (putative serine/threonine protein kinase HRK1): null, competitive growth, minimal medium, Relative fitness score: 0.996 PMID:18622397
- HRP1: overexpression, competitive growth, decreased abundance within the barFLEX overexpression collection arrayed after 20 generations of poo PMID:23050238
- HRT1 (SCF ubiquitin ligase complex subunit HRT1): reduction of function, competitive growth, minimal medium, Relative fitness score: 0.957 PMID:18622397
- HRT3: null, competitive growth, minimal medium, Relative fitness score: 0.996 PMID:18622397
- HSC82: null, competitive growth, minimal medium, Relative fitness score: 0.923 PMID:18622397; null, homozygous diploid, competitive growth, synthetic complete medium (SC) PMID:23103169
- HSE1: null, competitive growth, minimal medium, Relative fitness score: 0.978 PMID:18622397; null, homozygous diploid, competitive growth, synthetic oak exudate medium (OAK) PMID:23103169
- HSH49 (U2 snRNP complex subunit HSH49): reduction of function, competitive growth, minimal medium, Relative fitness score: 0.996 PMID:18622397
- HSL1: null, systematic mutation set, alkaline conditions (pH 8) PMID:12140549; null, competitive growth, minimal medium, Relative fitness score: 0.986 PMID:18622397; null, homozygous diploid, competitive growth, synthetic oak exudate medium (OAK) PMID:23103169
- HSL7: null, heterozygous diploid, competitive growth, YPD, Relative fitness score: 0.925 PMID:15716499; null, homozygous diploid, competitive growth, YPD, Relative fitness score: 0.939 PMID:15716499; null, homozygous diploid, competitive growth, YPD (16 h) PMID:16738548; 5 more
- HSM3: null, competitive growth, minimal medium, Relative fitness score: 0.99 PMID:18622397; null, homozygous diploid, competitive growth, synthetic complete medium (SC) PMID:23103169; null, homozygous diploid, competitive growth, synthetic oak exudate medium (OAK) PMID:23103169
- HSP104: null, competitive growth, minimal medium, Relative fitness score: 0.997 PMID:18622397; null, homozygous diploid, competitive growth, conditions that mimic Phase II of a batch fermentation (equi PMID:24040173
- HSP150: null, homozygous diploid, competitive growth, rich medium (YPD) w/6% ethanol (ETH) PMID:23103169; null, homozygous diploid, competitive growth, synthetic complete medium (SC) PMID:23103169; null, homozygous diploid, competitive growth, synthetic oak exudate medium (OAK) PMID:23103169
- HSP26: null, competitive growth, minimal medium, Relative fitness score: 0.973 PMID:18622397
- HSP31: null, homozygous diploid, competitive growth, YPD, Relative fitness score: 0.957 PMID:15716499; null, competitive growth, minimal medium, Relative fitness score: 0.967 PMID:18622397; null, homozygous diploid, competitive growth, YPD PMID:23103169; 4 more
- HSP60: reduction of function, competitive growth, minimal medium, Relative fitness score: 0.998 PMID:18622397
- HSP78: null, competitive growth, minimal medium, Relative fitness score: 0.992 PMID:18622397
- HSP82: null, competitive growth, minimal medium, Relative fitness score: 0.962 PMID:18622397
- HST1: null, competitive growth, minimal medium, Relative fitness score: 0.985 PMID:18622397; null, homozygous diploid, competitive growth, rich medium (YPD) w/6% ethanol (ETH) PMID:23103169
- HST2: null, homozygous diploid, competitive growth, rich medium (YPD) w/6% ethanol (ETH) PMID:23103169
- HST3: null, competitive growth, minimal medium, Relative fitness score: 0.865 PMID:18622397; null, homozygous diploid, competitive growth, YPD PMID:23103169
- HST4: null, competitive growth, minimal medium, Relative fitness score: 0.995 PMID:18622397
- HSV2: null, homozygous diploid, competitive growth, YPD PMID:23103169; null, homozygous diploid, competitive growth, glycerol medium (YPG) PMID:23103169; null, homozygous diploid, competitive growth, rich medium (YPD) w/6% ethanol (ETH) PMID:23103169; 2 more
- HTA1: null, homozygous diploid, competitive growth, YPD, Relative fitness score: 0.923 PMID:15716499; null, homozygous diploid, competitive growth, YPD (16 h) PMID:16738548; null, competitive growth, minimal medium, Relative fitness score: 0.933 PMID:18622397; 5 more
- HTB1 (histone H2B): reduction of function, competitive growth, minimal medium, Relative fitness score: 0.934 PMID:18622397
- HTB2: null, homozygous diploid, competitive growth, rich medium (YPD) w/6% ethanol (ETH) PMID:23103169
- HTD2: null, homozygous diploid, competitive growth, YPD, Relative fitness score: 0.844 PMID:15716499; null, homozygous diploid, competitive growth, YPD PMID:23103169; null, homozygous diploid, competitive growth, glycerol medium (YPG) PMID:23103169; 3 more
- HTL1: null, homozygous diploid, competitive growth, YPD, Relative fitness score: 0.835 PMID:15716499; null, homozygous diploid, competitive growth, YPD PMID:23103169; null, homozygous diploid, competitive growth, glycerol medium (YPG) PMID:23103169; 3 more
- HTZ1: null, homozygous diploid, competitive growth, YPD, Relative fitness score: 0.888 PMID:15716499; null, homozygous diploid, competitive growth, YPD (16 h) PMID:16738548; null, competitive growth, minimal medium, Relative fitness score: 0.874 PMID:18622397; 5 more
- HUA1: null, homozygous diploid, competitive growth, glycerol medium (YPG) PMID:23103169
- HUA2: null, competitive growth, minimal medium, Relative fitness score: 0.998 PMID:18622397
- HUL4: null, competitive growth, minimal medium, Relative fitness score: 0.964 PMID:18622397
- HUL5: null, competitive growth, minimal medium, Relative fitness score: 0.988 PMID:18622397; overexpression, competitive growth, decreased abundance within the barFLEX overexpression collection arrayed after 20 generations of poo PMID:23050238
- HUR1: null, homozygous diploid, competitive growth, YPD, Relative fitness score: 0.888 PMID:15716499; null, competitive growth, minimal medium, Relative fitness score: 0.786 PMID:18622397; null, homozygous diploid, competitive growth, YPD PMID:23103169; 4 more
- HUT1 (UDP-galactose transporter HUT1): null, competitive growth, minimal medium, Relative fitness score: 0.94 PMID:18622397; null, homozygous diploid, competitive growth, synthetic oak exudate medium (OAK) PMID:23103169
- HXK1: null, competitive growth, minimal medium, Relative fitness score: 0.998 PMID:18622397
- HXK2 (hexokinase 2): null, competitive growth, minimal medium, Relative fitness score: 0.861 PMID:18622397; null, homozygous diploid, competitive growth, YPD PMID:23103169
- HXT1: null, competitive growth, minimal medium, Relative fitness score: 0.998 PMID:18622397
